Organism: Homo sapiens
Source: Harmonizome dataset DGIdb Drug Targets 2026
Set type: drug
Association: protein-drug associations by data aggregation and curation
Measurement: association by data aggregation

Genes (46):
- RRAS2 (RAS related 2)
- LRMDA (leucine rich melanocyte differentiation associated)
- HS6ST3 (heparan sulfate 6-O-sulfotransferase 3)
- C1QTNF6 (C1q and TNF related 6)
- TFF3 (trefoil factor 3)
- ZNF423 (zinc finger protein 423)
- LPP (LIM domain containing preferred translocation partner in lipoma)
- ZNF613 (zinc finger protein 613)
- E2F7 (E2F transcription factor 7)
- FMO1 (flavin containing dimethylaniline monoxygenase 1)
- NCOA1 (nuclear receptor coactivator 1)
- FMO3 (flavin containing dimethylaniline monoxygenase 3)
- PLD1 (phospholipase D1)
- CCNA2 (cyclin A2)
- PLD2 (phospholipase D2)
- F5 (coagulation factor V)
- SLCO1A2 (solute carrier organic anion transporter family member 1A2)
- HLA-DQA1 (major histocompatibility complex, class II, DQ alpha 1)
- GPER1 (G protein-coupled estrogen receptor 1)
- ESR2 (estrogen receptor 2)
- HLA-DQB1 (major histocompatibility complex, class II, DQ beta 1)
- SLCO2B1 (solute carrier organic anion transporter family member 2B1)
- CYP19A1 (cytochrome P450 family 19 subfamily A member 1)
- ESR1 (estrogen receptor 1)
- CCND1 (cyclin D1)
- CYP2B6 (cytochrome P450 family 2 subfamily B member 6)
- F2 (coagulation factor II, thrombin)
- NF1 (neurofibromin 1)
- PGR (progesterone receptor)
- HLA-DRB1 (major histocompatibility complex, class II, DR beta 1)
- IGF1R (insulin like growth factor 1 receptor)
- AURKA (aurora kinase A)
- PIK3CA (phosphatidylinositol-4,5-bisphosphate 3-kinase catalytic subunit alpha)
- CYP1A2 (cytochrome P450 family 1 subfamily A member 2)
- TP53 (tumor protein p53)
- CBX1 (chromobox 1)
- ERBB2 (erb-b2 receptor tyrosine kinase 2)
- CYP2C9 (cytochrome P450 family 2 subfamily C member 9)
- ATXN2 (ataxin 2)
- BAZ2B (bromodomain adjacent to zinc finger domain 2B)
- IDH1 (isocitrate dehydrogenase (NADP(+)) 1)
- CYP3A4 (cytochrome P450 family 3 subfamily A member 4)
- KDM4A (lysine demethylase 4A)
- GMNN (geminin DNA replication inhibitor)
- CYP2D6 (cytochrome P450 family 2 subfamily D member 6 (gene/pseudogene))
- EHMT2 (euchromatic histone lysine methyltransferase 2)

Set: TAMOXIFEN
A stilbenoid that has formula C26H29NO. (Chemical Entities of Biological Interest Ontology, CHEBI_41774)
Link: https://dgidb.org/results?searchType=drug&searchTerms=TAMOXIFEN
